General transcription factor IIA complex subunits (GTF2A)
Homo sapiens, HGNC gene groups

Transcription factor TFIIA is a nuclear protein involved in the RNA polymerase II-dependent transcription of DNA. TFIIA is one of several general (basal) transcription factors (GTFs) that are required for all transcription events that use RNA polymerase II. Other GTFs include TFIID, a complex composed of the TATA binding protein TBP and TBP-associated factors (TAFs), as well as the factors TFIIB, TFIIE, TFIIF, and TFIIH. Together, these factors are responsible for promoter recognition and the formation of a transcription preinitiation complex (PIC) capable of initiating RNA synthesis from a DNA template.

Identifier: HGNC group 1748
Parent terms: subgroup of General transcription factors (GTF)

Members (3):
- GTF2A1 (general transcription factor IIA subunit 1)
- GTF2A1L (general transcription factor IIA subunit 1 like)
- GTF2A2 (general transcription factor IIA subunit 2)
